Organism: Candida dubliniensis CD36
Source: Gene Ontology annotations
Aspect: biological process
Evidence codes: IEA electronic annotation

Genes annotated directly (2):
- HOG1 (mitogen-activated protein kinase): acts upstream of or within, IEA
- SWI4 (SBF complex DNA-binding subunit): acts upstream of or within, IEA

Further genes annotated to more specific terms (16):
BUB1, PDE1, CLB4, MAD2, CD36_21800, IPL1, RAD53, CD36_60210, MEC1, YPT31, CD36_65610, CLB2, HST7, TEL1, TOR1, CDC28

GO term: regulation of meiotic cell cycle
Any process that modulates the rate or extent of progression through the meiotic cell cycle.
Identifier: GO:0051445
Synonyms: meiotic cell cycle modulation; meiotic cell cycle regulation; modulation of meiotic cell cycle progression; regulation of meiotic cell cycle progression; regulation of progression through meiotic cell cycle
Parent terms: is a regulation of cell cycle; is a regulation of reproductive process
Regulates: regulates meiotic cell cycle
Child terms with annotated genes: regulation of sexual sporulation (5); regulation of meiotic nuclear division (4); positive regulation of meiotic cell cycle (3); negative regulation of meiotic cell cycle (9); regulation of cell cycle switching, mitotic to meiotic cell cycle (2); regulation of initiation of premeiotic DNA replication (4)
